Kdm4c (lysine (K)-specific demethylase 4C)
Mus musculus, RegNetwork

Targets (7):
Ar, Esr1, Smarca4, Kdm1a, Pbrm1, Arid1b, Ssbp3
